Organism: Homo sapiens
Source: GenCC gene-disease validity submissions

Genes (1):
- CFAP298 (cilia and flagella associated protein 298): definitive (autosomal recessive, ClinGen) PMID:24094744 PMID:26904945; strong (autosomal recessive, G2P)

Disease: primary ciliary dyskinesia 26
Identifier: MONDO:0014211
